box H/ACA telomerase RNP complex
Macaca mulatta, Gene Ontology annotations

A box H/ACA ribonucleoprotein complex that contains the RNA component of vertebrate telomerase, the enzyme essential for the replication of chromosome termini in most eukaryotes. This ribonucleoprotein complex is a structural box H/ACA RNP, which does not have the catalytic pseudouridylation function shared by the majority of H/ACA RNPs present in the cell.

Identifier: GO:0090661
Parent terms: is a box H/ACA RNP complex; is a nuclear protein-containing complex; part of telomerase holoenzyme complex
Aspect: cellular component
Evidence codes: IEA electronic annotation

Genes annotated directly: part of, IEA (4):
DKC1, GAR1, NHP2, NOP10
